# PMC10194374-mmc4.xlsx-Sheet1-mRNAs With Down-m6A And Up-expression

Organism: Homo sapiens
Source: Enrichr library Rummagene signatures
Set type: gene sets mined from supplementary tables of open-access papers
Resource: https://rummagene.com/

Labelled up (318):
ALPK1, CMPK2, NOCT, CCDC57, PML, AWAT1, FILIP1, CHRDL2, USP18, CCL4, TRAF1, EPHA5, PPP1R13B, TNFRSF10C, ASAH2, LRRC38, DIP2A, FAM124B, AOC3, PLEKHG1, TNFAIP3, SLC27A2, IL10, RBM5, SLC3A1,
RASGEF1A, PDE4C, GLI2, IL17C, FAM78B, SH2D3C, SLC13A3, USP41P, LAT2, FGF14, MAPK10, CASP8, RASSF6, RBM17, RHOB, FOXJ1, HSPA5, ADAMTSL2, CSF3, CFAP263, CCL4L1, EIF2AK2, DNAAF11, CEP85L, DAPK2,
PARP6, TNIP2, TRAFD1, GSDME, FAM193A, IRF1, DUSP5, RNF223, TRAF2, ACOD1, NECAB2, HBEGF, CAPSL, RLF, SLC5A7, PLEKHH3, NFAM1, NFKB1, GEM, PER2, RELT, GIPC2, MPEG1, TJP2, JUN,
ZNFX1, VAV3, LIMK1, SULF1, SLC25A47, NYX, RAB38, PFKFB3, TNFAIP2, MX1, EVA1B, SERPINF2, GOLPH3L, CPA6, MYLK3, DGKH, LACC1, KMT2E, IFIH1, LEKR1, RUBCNL, CD38, PASD1, MICAL1, NR4A1,
TIFA, NFKBIZ, RGS2, EGR1, NR1D1, KLF4, TNFRSF10B, DHRS7, SYT4, CSRNP1, CDKN1A, JMJD1C, TNFRSF13C, SAMD9L, CLIP2, SLC39A8, VAMP2, ZBTB2, SH3BP2, MOB3C, PDK4, TNFRSF8, CHD7, PLK2, RIPK2,
BMP2, HAS2, BCAN, MAP10, PLK3, CSF1, SH3BP5, CREB5, TRAF3, KLHL24, CITED4, VWDE, SAMSN1, RGS9, TRIM42, CLCF1, RASGRP1, PRR15, RASGEF1B, GLIS1, BIRC2, FOS, IL10RA, SLC25A25, PIM3,
PCF11, DYRK2, CD83, OASL, TNFRSF1B, TRANK1, PMAIP1, ETS2, DRAXIN, IER5, RNF213, COLEC11, CMTR1, PDZD2, FOXK2, POF1B, CCNL1, ARID5A, GOLGA4, MFNG, CLCN6, CABP2, TRIM7, FRMD4B, MTMR4,
ADAMTS15, MAFF, LY6E, CDC42EP4, IFITM3, GAB2, PRKG2, DSP, PAQR7, CCNL2, SLC35E4, PARD6A, CDH17, DIXDC1, CMBL, PIK3R3, MAP3K5, ABTB2, SOCS3, FBXO15, SCG5, XKR6, KDM7A, DUSP16, INHBA,
RTTN, PTGER4, TSPAN13, TNNC1, PPP1R12A, GAB4, RETREG1, HECTD2, SLC38A7, FNIP2, PANX1, SPIC, TRIM25, DDIT3, CCL4L2, IQCB1, ADAMTS8, SNX10, KLF6, INHBB, TMPRSS13, ST6GALNAC1, SCG2, OGA, CLK1,
ITGB3, TFEC, KALRN, TET2, CCN1, ITGB6, TMEM151B, EPC1, LIF, ARHGEF28, RASD1, BEND6, DDX60, RNF24, KLF11, GPATCH3, SGK1, CLK4, ID4, ZNF800, SHTN1, STEAP4, MESP1, DENND4A, CREM,
CD247, DUSP1, ATF3, MGAT4D, IL1B, TNFRSF10D, ZNF831, TNIP3, GPR137C, SLC9A5, NEUROD1, SLC13A1, PARP12, TRIB1, HCN1, HSPA2, STOX1, IFITM2, CHKA, ARAP2, PDE4B, RGS1, RSRC2, EFCAB5, THSD7A,
APOA5, PHETA1, TNFRSF10A, HBP1, CPNE8, MX2, EEIG2, NR4A3, EPSTI1, SLA, SLC19A3, FAM110A, ZFAND5, SPRY1, STK40, ARL4A, ELL, SAXO1, STX3, NR4A2, SH2B2, UMODL1, SIK1, DRC10, PCDH8,
TCF15, LRR1, TMEM52, IL12B, ADAMTS2, ATP10B, OSER1, COL27A1, EXOC3L1, MCL1, RHOU, PWWP2B, HTR2C, DUSP8, NFKBIA, LONRF1, CDKN1C, SMOX

Study: PMC10194374
